Organism: Homo sapiens
Source: Gene Ontology annotations
Aspect: biological process
Evidence codes: IDA direct assay; IEA electronic annotation; IGI genetic interaction; IMP mutant phenotype; ISS sequence or structural similarity

Genes annotated directly (23):
- GHSR (growth hormone secretagogue receptor): involved in, IEA
- APLN (apelin): involved in, IDA (results in division of pulmonary artery endothelial cell) PMID:23263626
- PLCG1 (phospholipase C gamma 1): involved in, IMP (results in division of endothelial cell of coronary artery) PMID:27464494
- MIR495 (microRNA 495): involved in, IDA (results in division of endothelial cell of umbilical vein) PMID:25466836
- AKT3 (AKT serine/threonine kinase 3): involved in, IDA (results in division of endothelial cell of umbilical vein) PMID:28254819
- MIR29A (microRNA 29a): involved in, IDA PMID:23541945
- FGFR1 (fibroblast growth factor receptor 1): involved in, IGI with FGF2 (results in division of pulmonary artery endothelial cell) PMID:23263626
- HMGB1 (high mobility group box 1): involved in, IMP (results in division of embryonic blood vessel endothelial progenitor cell) PMID:28276476
- MIR499A (microRNA 499a): involved in, IDA (results in division of endothelial cell of umbilical vein) PMID:26184978
- PDPK1 (3-phosphoinositide dependent protein kinase 1): involved in, IMP PMID:23802567
- MIR27A (microRNA 27a): involved in, IDA (results in division of pulmonary artery endothelial cell) PMID:24244514
- MIR21 (microRNA 21): involved in, IDA PMID:27708252
- MIR132 (microRNA 132): involved in, IMP PMID:21868695
- ITGA4 (integrin subunit alpha 4): involved in, IMP (results in division of endothelial cell of coronary artery) PMID:27464494
- MIR130A (microRNA 130a): involved in, IDA (occurs in pulmonary artery) PMID:24960162
- MDK (midkine): involved in, ISS; IEA
- ADAM17 (ADAM metallopeptidase domain 17): involved in, IDA PMID:24813629
- SIRT6 (sirtuin 6): involved in, IMP PMID:23201774
- MIR126 (microRNA 126): involved in, ISS (part of cellular response to laminar fluid shear stress)
- GHRL (ghrelin and obestatin prepropeptide): involved in, IEA
- SP1 (Sp1 transcription factor): involved in, IMP PMID:23802567
- FGF2 (fibroblast growth factor 2): involved in, IGI with FGFR1 (results in division of pulmonary artery endothelial cell) PMID:23263626
- MIR135B (microRNA 135b): involved in, IDA (results in division of endothelial cell of umbilical vein) PMID:26184978

GO term: positive regulation of vascular endothelial cell proliferation
Any process that activates or increases the frequency, rate or extent of vascular endothelial cell proliferation.
Identifier: GO:1905564
Synonyms: up regulation of vascular endothelial cell proliferation; up-regulation of vascular endothelial cell proliferation; upregulation of vascular endothelial cell proliferation
Parent terms: is a positive regulation of endothelial cell proliferation; is a regulation of vascular endothelial cell proliferation
Regulates: positively regulates vascular endothelial cell proliferation
